# bcor

Organism: Homo sapiens
Source: Harmonizome dataset GeneRIF Biological Term Annotations
Set type: biological term
Association: gene-biological term associations from literature-supported statements describing functions of genes
Measurement: association by literature curation

BCL6 corepressor. The protein encoded by this gene was identified as an interacting corepressor of BCL6, a POZ/zinc finger transcription repressor that is required for germinal center formation and may influence apoptosis. This protein selectively interacts with the POZ domain of BCL6, but not with eight other POZ proteins. Specific class I and II histone deacetylases (HDACs) have been shown to interact with this protein, which suggests a possible link between the two classes of HDACs. Several transcript variants encoding different isoforms have been found for this gene. A pseudogene of this gene is found on chromosome Y.[provided by RefSeq, Jun 2010] (NCBI Entrez Gene Database, 54880)

Genes (9):
ZC3H7B CCNB3 BCOR RARA BCL6 KDM2A EREG TFAP2A BCORL1
